# CBC2181 (NFRKB)

Organism: Homo sapiens
Source: Harmonizome dataset NURSA Protein Complexes
Set type: protein complex
Association: protein-protein complex associations by identification of protein in complex recovered using IP-MS
Measurement: protein complex by immuno-precipitation followed by mass spectrometry

Genes (158):
ACTG1, ACTG2, ACTL6A, ACTR5, ACTR6, ACTR8, ALDOA, ANKRD55, ANXA2, B4GALT4, BAG6, CAPRIN1, CDC5L, CHERP, CLIC1, DCD, DDX17, DDX21, DDX39A, DDX3Y, DDX5, DKC1, DMAP1, DNTTIP1, DSP,
DYNC2H1, EEF1A1, EIF4A1, EIF4A2, EIF4A3, ELOC, ENO1, EWSR1, FAM111A, GAPDH, GEN1, GOLGA5, GTF2I, GTF3C2, HCFC1, HDAC1, HDAC2, HNRNPF, HNRNPK, HNRNPU, HSP90AA1, HSP90AB1, HSPA1B, HSPA2, HSPA4L,
HSPA5, HSPA6, HSPA8, HSPA9, IGFBP3, INO80, INO80B, INO80C, INO80D, INO80E, IPO5, KIF23, LDHA, LMNA, LRRN1, LZTR1, MATR3, MCRS1, MDC1, MIDEAS, MKI67, NDRG1, NFRKB, NHP2, NOLC1,
NONO, NOP2, NUDC, NUMA1, PARP1, PBRM1, PCBP1, PCBP2, PCBP3, PFN1, PGK1, PLIN3, POLR1A, POLR1B, POLR1E, POLR1G, POLR2E, POU2F1, POU2F3, PPIA, PRDX2, PTBP1, PUF60, RACGAP1, RAD50,
RANGAP1, RAVER1, RBM39, RBMX, RCN1, RFC2, RIF1, RPRD2, RUVBL1, RUVBL2, SCAND3, SEPTIN7, SEPTIN9, SF3A1, SF3B1, SF3B2, SFPQ, SLTM, SMARCA4, SMARCB1, SMARCC1, SMARCC2, SMARCE1, SNAI3, SP1,
SPEF2, SQSTM1, SRCAP, SYMPK, TCOF1, TFPT, TK1, TKT, TOP2A, TRERF1, TRIM16, TRIM16L, TRIM28, TSHZ1, TTN, TUBA1C, TUBA3E, TUBB, TUBB2A, TUBB4B, TUBB6, TUBB7P, UBA1, UBA52, UCHL5,
VPS72, WASHC2A, WIZ, XPO1, YEATS4, YWHAZ, YY1, YY2
